tRNA aminoacylation for protein translation
Aspergillus nidulans FGSC A4, Gene Ontology annotations

The synthesis of aminoacyl tRNA by the formation of an ester bond between the 3'-hydroxyl group of the most 3' adenosine of the tRNA and the alpha carboxylic acid group of an amino acid, to be used in ribosome-mediated polypeptide synthesis.

Identifier: GO:0006418
Parent terms: is a tRNA aminoacylation; part of translation
Child terms with annotated genes: asparaginyl-tRNA aminoacylation (2); aspartyl-tRNA aminoacylation (2); glycyl-tRNA aminoacylation (1); histidyl-tRNA aminoacylation (1); leucyl-tRNA aminoacylation (2); lysyl-tRNA aminoacylation (1); methionyl-tRNA aminoacylation (2); phenylalanyl-tRNA aminoacylation (1); prolyl-tRNA aminoacylation (1); seryl-tRNA aminoacylation (2); threonyl-tRNA aminoacylation (2); valyl-tRNA aminoacylation (1); tRNA aminoacylation for mitochondrial protein translation (6)
Aspect: biological process
Evidence codes: IBA biological aspect of ancestor; IEA electronic annotation

Genes annotated directly (1):
- ANIA_10474 (putative cofactor for methionyl- and glutamyl-tRNA synthetases): involved in, IBA

Genes annotated directly: involved in, IEA (30):
- ala1
- ANIA_00057 (tyrosine--tRNA ligase TYS1)
- ANIA_00428 (putative lysyl-tRNA synthetase)
- ANIA_00705 (isoleucine--tRNA ligase ILS1)
- ANIA_00936 (threonine--tRNA ligase MST1)
- ANIA_01380 (methionine--tRNA ligase MES1)
- ANIA_01710 (aspartate--tRNA ligase MSD1)
- ANIA_01913 (lysine--tRNA ligase KRS1)
- ANIA_02150 (proline--tRNA ligase)
- ANIA_03073 (asparagine--tRNA ligase SLM5)
- ANIA_03702 (leucine--tRNA ligase CDC60)
- ANIA_03865 (methionine--tRNA ligase MSM1)
- ANIA_04086 (phenylalanine--tRNA ligase subunit beta)
- ANIA_05662 (threonine--tRNA ligase THS1)
- ANIA_06253 (phenylalanine--tRNA ligase)
- ANIA_06368 (arginine--tRNA ligase)
- ANIA_06488 (tryptophan--tRNA ligase MSW1)
- ANIA_06526 (leucine--tRNA ligase NAM2)
- ANIA_07479 (asparagine--tRNA ligase DED81)
- ANIA_08224 (glutamate--tRNA ligase GUS1)
- ANIA_08800 (cysteine--tRNA ligase)
- ANIA_08867 (serine--tRNA ligase SES1)
- ANIA_09157 (glutamine--tRNA ligase)
- ANIA_10195 (valine--tRNA ligase)
- ANIA_10353 (putative serine--tRNA ligase DIA4)
- ANIA_10393 (isoleucine--tRNA ligase ISM1)
- ANIA_10475 (tryptophan--tRNA ligase WRS1)
- ANIA_11125 (glycine--tRNA ligase)
- dps1 (aspartate--tRNA ligase dps1)
- erdS (aspartyl-tRNA synthetase, cytoplasmic)

Further genes annotated to more specific terms (2):
ANIA_03824, ANIA_00046
